Phenotype: abnormal tectorial membrane striated-sheet matrix morphology
Species: Mus musculus
Database: Mouse Genome Informatics, Mammalian Phenotype annotations of single-gene genotypes
Description: any structural anomaly of the laminated, striated-sheet matrix within which collagen fibrils of the TM are imbedded; the striated sheet matrix is formed by two types of fine-diameter collagen filaments, a light and a dark staining type that lie in parallel within the plane of each sheet and are extensively linked along their length by staggered cross bridges; it originates medially within the sulcal zone, extends to the marginal band and is particularly evident in apical regions of the cochlea, where it has a less compressed appearance
Identifier: MP:0014091
Parent terms: is a abnormal tectorial membrane morphology

Genes whose perturbation gives this phenotype (7):
- Ceacam16 (CEA cell adhesion molecule 16): Ceacam16<tm1(KOMP)Wtsi>/Ceacam16<tm1(KOMP)Wtsi> PMID:25080593
- Col9a1 (collagen, type IX, alpha 1): Col9a1<tm1Jae>/Col9a1<tm1Jae> PMID:15802199
- Hpn (hepsin): Hpn<tm1Qwu>/Hpn<tm1Qwu> PMID:17620368
- Pou1f1 (POU domain, class 1, transcription factor 1): Pou1f1<dw>/Pou1f1<dw> PMID:19176829
- Tecta (tectorin alpha): Tecta<tm1Gpr>/Tecta<tm1Gpr> PMID:11087000; Tecta<tm2Gpr>/Tecta<+> PMID:15995703; Tecta<tm4.1Gpr>/Tecta<+> PMID:24363064; 1 more
- Tectb (tectorin beta): Tectb<tm1Gpr>/Tectb<tm1Gpr> PMID:17220887
- Thrb (thyroid hormone receptor beta): Thrb<tm1Df>/Thrb<tm1Df> PMID:11739587
